Organism: Homo sapiens
Source: Harmonizome dataset InterPro Predicted Protein Domain Annotations
Set type: protein domain
Association: protein-protein domain associations by sequence similarity to domain signatures
Measurement: association by computational motif search

Genes (11):
- PNMA1 (PNMA family member 1)
- ZCCHC18 (zinc finger CCHC-type containing 18)
- PNMA5 (PNMA family member 5)
- CCDC8 (coiled-coil domain containing 8 subunit of 3M complex)
- PNMA6A (PNMA family member 6A)
- PNMA8A (PNMA family member 8A)
- ZCCHC12 (zinc finger CCHC-type containing 12)
- PNMA2 (PNMA family member 2)
- MOAP1 (modulator of apoptosis 1)
- PNMA3 (PNMA family member 3)
- PNMA8B (PNMA family member 8B)

Set: Paraneoplastic antigen Ma
Link: https://www.ebi.ac.uk/interpro/entry/IPR026523
